Organism: Mus musculus
Source: miEAA, GO Annotations indirect mature

microRNAs (9):
- mmu-miR-146a-5p
- mmu-miR-149-5p
- mmu-miR-1a-3p
- mmu-miR-219a-5p
- mmu-miR-23b-3p
- mmu-miR-30e-5p
- mmu-miR-451a
- mmu-miR-7b-5p
- mmu-miR-9-5p

microRNA set: S-shaped body morphogenesis (GO:0072050)
